GO term: regulation of neurotransmitter secretion
Species: Danio rerio
Database: Gene Ontology annotations
Description: Any process that modulates the frequency, rate or extent of the regulated release of a neurotransmitter from a cell.
Identifier: GO:0046928
Parent terms: is a modulation of chemical synaptic transmission; is a regulation of neurotransmitter transport; is a regulation of secretion by cell
Regulates: regulates neurotransmitter secretion
Child terms with annotated genes: positive regulation of neurotransmitter secretion (1); regulation of glutamate secretion, neurotransmission (1); regulation of synaptic vesicle exocytosis (10)
Aspect: biological process
Evidence codes: IBA biological aspect of ancestor

Genes annotated directly (2):
- mctp1a (multiple C2 domains, transmembrane 1a): involved in, IBA
- mctp2a (multiple C2 domains, transmembrane 2a): involved in, IBA

Further genes annotated to more specific terms (12):
- baiap3 (BAI1 associated protein 3)
- dtnbp1a (dystrobrevin binding protein 1a)
- rap1ab (RAP1A, member of RAS oncogene family b)
- rap1b (RAP1B, member of RAS oncogene family)
- rims3 (regulating synaptic membrane exocytosis 3)
- slc38a2 (solute carrier family 38 member 2)
- sv2bb (synaptic vesicle glycoprotein 2Bb)
- syt13 (synaptotagmin XIII)
- syt1a (synaptotagmin Ia)
- syt2a (synaptotagmin IIa)
- syt2b (synaptotagmin IIb)
- syt5b (synaptotagmin Vb)
